# cellular hyperosmotic response

Organism: Candida parapsilosis CDC317
Source: Gene Ontology annotations
Aspect: biological process
Evidence codes: IEA electronic annotation

Any process that results in a change in state or activity of a cell (in terms of movement, secretion, enzyme production, gene expression, etc.) as a result of detection of, or exposure to, a hyperosmotic environment, i.e. an environment with a higher concentration of solutes than the organism or cell.

Genes annotated directly (1):
- FLC2 (flavin adenine dinucleotide transporter): acts upstream of or within, IEA

Identifier: GO:0071474
Synonyms: cellular HOG response; cellular hypertonic response; cellular response to hypertonicity
Parent terms: is a hyperosmotic response; is a cellular response to osmotic stress
